GO term: cellular response to leucine starvation
Species: Caenorhabditis elegans
Database: Gene Ontology annotations
Description: Any process that results in a change in state or activity of a cell (in terms of movement, secretion, enzyme production, gene expression, etc.) as a result of deprivation of leucine.
Identifier: GO:1990253
Parent terms: is a cellular response to amino acid starvation
Aspect: biological process
Evidence codes: IBA biological aspect of ancestor

Genes annotated directly (1):
- sesn-1 (Sestrin homolog): involved in, IBA
